Organism: Caenorhabditis elegans
Source: WormEnrichr library Anatomic Associations WormBase 2018
Set type: genes associated with an anatomical structure

Genes (18):
inx-13, eat-4, inx-7, egl-43, itr-1, gpa-10, flp-11, inx-11, unc-9, nlp-13, ser-2, srab-12, cfi-1, gpla-1, flp-20, pdf-1, sgk-1, seb-3

Gene set: LUAL(WBbt:0004493)
